Relations of Homo sapiens LACTBL1 in curated interaction databases, through Pathway Commons

LACTBL1 interacts with PRC1 (BioGRID) [PMID 31586073].